peripheral nervous system precursor cluster
Drosophila melanogaster, Alliance of Genome Resources curated wild-type expression

A cluster of embryonic precursors that will give rise to sensory organs in the late embryo and larva (Ghysen et al., 1986; Bodmer and Jan, 1987).

Identifier: FBbt:00001139
Parent terms: is a disconnected anatomical group; part of presumptive embryonic/larval peripheral nervous system
Child terms with annotated genes: embryonic dorsal sensory organ precursor cluster (5); embryonic lateral sensory organ precursor cluster (17); embryonic ventral sensory organ precursor cluster group (2); embryonic ventral sensory organ precursor cluster (1); embryonic ventral' sensory organ precursor cluster (1)

Genes expressed here (3):
- bi (bifid): (embryonic stage 14, RNA in situ) PMID:8325232; (embryonic stage 13, RNA in situ) PMID:8325232; 1 more
- brat (brain tumor): (embryonic stage 16, RNA in situ) PMID:10949924
- tok (tolkin): (embryonic stage 10, northern) PMID:7813777

Further genes annotated to more specific terms (17):
- sc (scute)
- sens (senseless)
- pdm2 (POU domain protein 2)
- sca (scabrous)
- salm (spalt major)
- dila (dilatory)
- ap (apterous)
- cato (cousin of atonal)
- pnt (pointed)
- nub (nubbin)
- rho (rhomboid)
- ato (atonal)
- ham (hamlet)
- spir (spire)
- insc (inscuteable)
- sna (snail)
- Dnaaf4 (Dynein axonemal assembly factor 4)
